GO term: G protein-coupled opioid receptor signaling pathway
Species: Canis lupus familiaris
Database: Gene Ontology annotations
Description: A G protein-coupled receptor signaling pathway initiated by an opioid binding to its receptor on the surface of a target cell, and ending with the regulation of a downstream cellular process.
Identifier: GO:0038003
Synonyms: opioid receptor signalling pathway
Parent terms: is a G protein-coupled receptor signaling pathway
Aspect: biological process
Evidence codes: IBA biological aspect of ancestor; IEA electronic annotation

Genes annotated directly (4):
- OPRK1 (opioid receptor kappa 1): involved in, IEA
- OPRM1 (opioid receptor mu 1): involved in, IBA; IEA
- NPBWR1 (neuropeptides B and W receptor 1): involved in, IEA
- OPRD1 (opioid receptor delta 1): involved in, IBA; IEA
